Organism: Xenopus tropicalis
Source: Gene Ontology annotations
Aspect: cellular component
Evidence codes: IBA biological aspect of ancestor; IEA electronic annotation

Genes annotated directly (2):
- ap4e1: part of, IEA; IBA
- ap4m1: part of, IBA

GO term: AP-4 adaptor complex
An AP-type membrane coat adaptor complex that consists of beta4, epsilon, mu4 and sigma4 subunits and is found associated with membranes in the trans-Golgi network; it is not clear whether AP-4 forms clathrin coats in vivo.
Identifier: GO:0030124
Parent terms: is a AP-type membrane coat adaptor complex
